# hereditary lymphedema ID

Organism: Homo sapiens
Source: Rat Genome Database disease ontology annotations
Evidence codes: IAGP association of genotype and phenotype

A hereditary lymphedema characterized by autosomal dominant inheritance that has material basis in mutation in the VEGFC gene on chromosome 4q34.

Genes annotated directly (1):
- VEGFC (vascular endothelial growth factor C): IAGP from OMIM

Identifier: DOID:0070209
Synonyms: LMPH1D; LYMPHATIC MALFORMATION 4
Parent terms: is a hereditary lymphedema; is a autosomal dominant disease
